Organism: Mus musculus
Source: Gene Ontology annotations
Aspect: biological process
Evidence codes: IMP mutant phenotype

Genes annotated directly (1):
- Slc48a1 (solute carrier family 48 (heme transporter), member 1): involved in, IMP (part of phagocytosis; part of heme metabolic process; has target start location phagolysosome; has target end location cytosol) PMID:31571584

GO term: heme export from vacuole to cytoplasm
The directed movement of heme from inside the vacuole across the vacuolar membrane and into the cytosol.
Identifier: GO:0140357
Parent terms: is a vacuolar transmembrane transport; is a heme transmembrane transport
